Organism: Rattus norvegicus
Source: Gene Ontology annotations
Aspect: biological process
Evidence codes: IEA electronic annotation; ISO sequence orthology; ISS sequence or structural similarity

Genes annotated directly (1):
- Psen2 (presenilin 2): involved in, ISS; IEA; ISO

GO term: Notch receptor processing, ligand-dependent
The proteolytic cleavages to the Notch protein that occur as a result of ligand binding. Ligand binding at the cell surface exposes an otherwise inaccessible cleavage site in the extracellular portion of Notch, which when cleaved releases a membrane-tethered form of the Notch intracellular domain. Subsequent cleavage within the transmembrane domain then leads to the release of the soluble Notch intracellular domain (NICD).
Identifier: GO:0035333
Parent terms: is a membrane protein intracellular domain proteolysis; part of Notch signaling pathway; part of Notch receptor processing
